GO term: regulation of calcium-mediated signaling
Species: Danio rerio
Database: Gene Ontology annotations
Description: Any process that modulates the frequency, rate or extent of calcium-mediated signaling, the process in which a cell uses calcium ions to convert an extracellular signal into a response.
Identifier: GO:0050848
Synonyms: regulation of calcium-mediated signalling
Parent terms: is a regulation of intracellular signal transduction
Regulates: regulates calcium-mediated signaling
Child terms with annotated genes: negative regulation of calcium-mediated signaling (2); positive regulation of calcium-mediated signaling (2); regulation of calcineurin-mediated signaling (6); regulation of CAMKK-AMPK signaling cascade (1)
Aspect: biological process
Evidence codes: IBA biological aspect of ancestor; IGI genetic interaction; ISS sequence or structural similarity

Genes annotated directly (4):
- pcmt1 (protein-L-isoaspartate (D-aspartate) O-methyltransferase): acts upstream of or within, IGI with ZFIN:ZDB-MRPHLNO-211105-3, ZFIN:ZDB-MRPHLNO-211105-4 PMID:33552132
- pcmtl (l-isoaspartyl protein carboxyl methyltransferase, like): acts upstream of or within, IGI with ZFIN:ZDB-MRPHLNO-211105-3, ZFIN:ZDB-MRPHLNO-211105-4 PMID:33552132
- rgn (regucalcin): involved in, ISS; IBA
- selenok (selenoprotein K): involved in, IBA

Further genes annotated to more specific terms (7):
efhb, fhl2b, hhatla, htt, kcnh2a, lmcd1, wu:fc13h05
